TCF12 (part 3 of 4)
Homo sapiens, Harmonizome dataset ENCODE Transcription Factor Targets

transcription factor 12. The protein encoded by this gene is a member of the basic helix-loop-helix (bHLH) E-protein family that recognizes the consensus binding site (E-box) CANNTG. This encoded protein is expressed in many tissues, among them skeletal muscle, thymus, B- and T-cells, and may participate in regulating lineage-specific gene expression through the formation of heterodimers with other bHLH E-proteins. Several alternatively spliced transcript variants of this gene have been described, but the full-length nature of some of these variants has not been determined. [provided by RefSeq, Jul 2008] (NCBI Entrez Gene Database, 6938)

Link: http://www.ncbi.nlm.nih.gov/gene/6938
Set type: transcription factor
Association: target gene-transcription factor associations by binding of transcription factor near transcription start site of gene
Measurement: transcription factor DNA-binding by ChIP-seq

Genes, continued:
IGSF9, IHH, IHO1, IK, IKBIP, IKBKB, IKBKE, IKBKG, IKZF1, IKZF2, IKZF3, IKZF5, IL10RA, IL11, IL11RA, IL12A, IL12B, IL13RA1, IL15, IL15RA, IL17C, IL17D, IL17RA, IL17RB, IL17RC,
IL17RD, IL17RE, IL17REL, IL18, IL19, IL1R2, IL1RAP, IL20RA, IL20RB, IL21R, IL23A, IL23R, IL24, IL27, IL27RA, IL2RB, IL31RA, IL32, IL3RA, IL4, IL40, IL4I1, IL4R, IL6, IL6R,
IL6ST, IL7, IL7R, ILDR1, ILF2, ILF3, ILK, ILKAP, ILRUN, IMMP1L, IMMP2L, IMMT, IMP3, IMP4, IMPA1, IMPA2, IMPACT, IMPDH1, IMPDH2, INA, INAFM1, INAVA, INCA1, INCENP, INF2,
ING1, ING2, ING3, ING4, ING5, INGX, INHA, INHBA, INHBB, INHBE, INIP, INKA1, INKA2, INO80, INO80B, INO80B-WBP1, INO80C, INO80D, INO80E, INPP1, INPP4A, INPP4B, INPP5A, INPP5B, INPP5D,
INPP5E, INPP5F, INPP5K, INPPL1, INSC, INSIG1, INSIG2, INSL4, INSL6, INSM1, INSM2, INSR, INSRR, INSYN2A, INSYN2B, INTS1, INTS10, INTS11, INTS12, INTS13, INTS15, INTS2, INTS3, INTS4, INTS4P1,
INTS4P2, INTS5, INTS6, INTS6L, INTS7, INTS8, INTS9, INVS, IP6K1, IP6K2, IP6K3, IPCEF1, IPMK, IPO11, IPO13, IPO4, IPO5, IPO7, IPO8, IPO9, IPPK, IQCB1, IQCC, IQCE, IQCH,
IQCK, IQCN, IQGAP1, IQGAP2, IQGAP3, IQSEC1, IQSEC3, IQUB, IRAG1-AS1, IRAG2, IRAK1, IRAK1BP1, IRAK2, IRAK3, IRAK4, IREB2, IRF1, IRF2, IRF2BP1, IRF2BP2, IRF2BPL, IRF3, IRF4, IRF5, IRF6,
IRF7, IRF8, IRF9, IRGM, IRGQ, IRS1, IRS2, IRX2, IRX2-DT, IRX3, IRX4, IRX5, IRX6, ISCA1, ISCA2, ISCU, ISG15, ISG20, ISG20L2, ISL1, ISL2, ISLR2, ISM1, ISM2, ISOC1,
ISOC2, IST1, ISY1, ISY1-RAB43, ISYNA1, ITCH, ITFG1, ITFG2, ITGA1, ITGA11, ITGA2, ITGA3, ITGA4, ITGA5, ITGA6, ITGA7, ITGA8, ITGAE, ITGAL, ITGAV, ITGAX, ITGB1, ITGB1BP1, ITGB2, ITGB3,
ITGB3BP, ITGB4, ITGB5, ITGB6, ITGB7, ITGB8, ITGBL1, ITIH3, ITM2B, ITM2C, ITPA, ITPK1, ITPK1-AS1, ITPKA, ITPKB, ITPKC, ITPR1, ITPR2, ITPR3, ITPRIP, ITPRIPL2, ITSN1, ITSN2, IVD, IVNS1ABP,
IWS1, IZUMO1, IZUMO4, JADE1, JADE2, JADE3, JAG1, JAG2, JAGN1, JAK1, JAK2, JAK3, JAKMIP1, JAKMIP2, JAM2, JAML, JARID2, JAZF1, JAZF1-AS1, JCAD, JDP2, JHY, JKAMP, JMJD1C, JMJD4,
JMJD6, JMJD7, JMJD7-PLA2G4B, JMJD8, JMY, JOSD1, JOSD2, JPH1, JPH2, JPH4, JPT1, JPT2, JPX, JRK, JRKL, JSRP1, JTB, JUN, JUNB, JUND, JUP, KAAG1, KANK1, KANK2, KANSL1L,
KANSL2, KANSL3, KARS1, KAT2A, KAT2B, KAT5, KAT6A, KAT6B, KAT7, KAT8, KATNA1, KATNAL1, KATNB1, KATNBL1, KATNIP, KAZALD1, KAZN, KBTBD11, KBTBD13, KBTBD2, KBTBD3, KBTBD4, KBTBD6, KBTBD7, KBTBD8,
KCMF1, KCNA1, KCNA2, KCNA6, KCNAB2, KCNB1, KCNB2, KCNC1, KCNC3, KCNC4, KCNE3, KCNF1, KCNG1, KCNG3, KCNH1, KCNH2, KCNH3, KCNH4, KCNH6, KCNH8, KCNIP1, KCNIP2, KCNJ10, KCNJ11, KCNJ12,
KCNJ13, KCNJ16, KCNJ2, KCNJ3, KCNJ4, KCNJ5, KCNJ5-AS1, KCNJ6, KCNK1, KCNK12, KCNK13, KCNK15, KCNK2, KCNK5, KCNK6, KCNK9, KCNMB4, KCNN2, KCNN4, KCNQ1, KCNQ1OT1, KCNQ3, KCNQ5, KCNS2, KCNS3,
KCNT2, KCNV1, KCTD10, KCTD11, KCTD12, KCTD13, KCTD15, KCTD16, KCTD18, KCTD19, KCTD2, KCTD20, KCTD21, KCTD3, KCTD5, KCTD6, KCTD7, KCTD8, KCTD9, KDELR1, KDELR2, KDELR3, KDF1, KDM1A, KDM1B,
KDM2A, KDM2B, KDM3A, KDM3B, KDM4A, KDM4B, KDM4C, KDM4D, KDM5A, KDM5B, KDM5C, KDM5D, KDM6A, KDM6B, KDM7A, KDM8, KDSR, KEAP1, KGD4, KHDC1, KHDC4, KHDRBS1, KHDRBS2, KHDRBS3, KHK,
KHNYN, KHSRP, KIAA0040, KIAA0232, KIAA0319, KIAA0319L, KIAA0408, KIAA0513, KIAA0586, KIAA0753, KIAA0825, KIAA0930, KIAA1143, KIAA1191, KIAA1328, KIAA1549, KIAA1586, KIAA1614, KIAA1671, KIAA1958, KIAA2013, KICS2, KIDINS220, KIF11, KIF12,
KIF13B, KIF14, KIF15, KIF16B, KIF18A, KIF18B, KIF19, KIF1A, KIF1B, KIF1C, KIF20A, KIF20B, KIF21A, KIF21B, KIF22, KIF23, KIF24, KIF26A, KIF26B, KIF27, KIF2A, KIF2C, KIF3A, KIF3B, KIF3C,
KIF4A, KIF5B, KIF5C, KIF9, KIFAP3, KIFBP, KIFC1, KIFC2, KIFC3, KIN, KIRREL1, KIRREL3-AS3, KISS1, KISS1R, KIT, KITLG, KIZ, KLC1, KLC2, KLC4, KLF1, KLF10, KLF11, KLF12, KLF13,
KLF14, KLF15, KLF16, KLF2, KLF3, KLF4, KLF5, KLF6, KLF7, KLF9, KLHDC1, KLHDC10, KLHDC2, KLHDC3, KLHDC4, KLHDC7A, KLHDC7B, KLHDC8A, KLHDC8B, KLHDC9, KLHL10, KLHL11, KLHL12, KLHL14, KLHL15,
KLHL17, KLHL18, KLHL20, KLHL21, KLHL22, KLHL23, KLHL24, KLHL25, KLHL26, KLHL27, KLHL28, KLHL29, KLHL3, KLHL30, KLHL31, KLHL32, KLHL33, KLHL35, KLHL36, KLHL4, KLHL40, KLHL41, KLHL42, KLHL5, KLHL6,
KLHL7, KLHL8, KLHL9, KLK11, KLK6, KLKB1, KLKP1, KLLN, KLRC2, KLRC3, KLRG2, KMO, KMT2A, KMT2C, KMT2D, KMT2E, KNL1, KNOP1, KNSTRN, KNTC1, KPNA1, KPNA2, KPNA3, KPNA4, KPNA5,
KPNA6, KPNA7, KPNB1, KPTN, KRABD3, KRABD4, KRAS, KRCC1, KREMEN1, KREMEN2, KRI1, KRIT1, KRR1, KRT13, KRT17, KRT18, KRT19, KRT23, KRT33B, KRT4, KRT5, KRT7, KRT78, KRT8, KRT80,
KRT81, KRTAP1-4, KRTAP1-5, KRTAP10-3, KRTAP10-4, KRTAP10-6, KRTAP16-1, KRTAP2-1, KRTAP2-2, KRTAP2-4, KRTAP21-3, KRTAP3-1, KRTAP4-11, KRTAP4-12, KRTAP4-2, KRTAP4-3, KRTAP4-4, KRTAP4-6, KRTAP4-8, KRTAP5-3, KRTAP5-5, KRTAP5-6, KRTAP5-7, KRTAP5-8, KRTAP5-9,
KRTAP9-1, KRTAP9-2, KRTAP9-3, KRTAP9-4, KRTAP9-8, KRTAP9-9, KRTCAP2, KSR1, KSR2, KTI12, KTN1, KTN1-AS1, KXD1, KY, KYAT1, KYAT3, KYNU, L1CAM, L1TD1, L2HGDH, L3HYPDH, L3MBTL1, L3MBTL2, L3MBTL4, LACC1,
LACTB, LACTB2, LAD1, LAG3, LAGE3, LAMA2, LAMA3, LAMA5, LAMB1, LAMB2, LAMB3, LAMC1, LAMC2, LAMP1, LAMP2, LAMP3, LAMP5, LAMTOR1, LAMTOR2, LAMTOR3, LAMTOR4, LAMTOR5, LANCL1, LANCL2, LAP3,
LAPTM4A, LAPTM4B, LAPTM5, LARGE1, LARGE2, LARP1, LARP1B, LARP4, LARP6, LARP7, LARS1, LARS2, LAS1L, LASP1, LAT2, LATS1, LATS2, LAYN, LBH, LBR, LBX1, LBX2, LCA5, LCA5L, LCAT,
LCE3A, LCK, LCLAT1, LCMT1, LCMT2, LCN10, LCN12, LCN15, LCN2, LCN8, LCOR, LCORL, LCP1, LCTL, LDAH, LDB1, LDB3, LDHA, LDHB, LDHC, LDLR, LDLRAD1, LDLRAD3, LDLRAD4, LDLRAP1,
LEAP2, LEF1, LEFTY1, LEFTY2, LEKR1, LEMD2, LEMD3, LENEP, LENG1, LENG8, LENG9, LEO1, LEPR, LEPROT, LEPROTL1, LETM1, LETM2, LETMD1, LFNG, LGALS1, LGALS12, LGALS14, LGALS17A, LGALS2, LGALS3,
LGALS8, LGALS8-AS1, LGALS9, LGALS9B, LGALS9C, LGALSL, LGI4, LGMN, LGR4, LGR5, LHB, LHFPL2, LHFPL4, LHFPL6, LHPP, LHX1, LHX2, LHX4, LHX5, LHX6, LHX9, LIAS, LIAT1, LIF, LIG1,
LIG3, LIG4, LILRB1, LILRP2, LIMA1, LIMCH1, LIMD1, LIMD2, LIME1, LIMK1, LIMK2, LIMS1, LIMS3, LIMS3-LOC440895, LIMS4, LIN28A, LIN28B, LIN37, LIN52, LIN54, LIN7B, LIN7C, LIN9, LINC00028, LINC00111,
LINC00112, LINC00113, LINC00114, LINC00115, LINC00160, LINC00161, LINC00173, LINC00184, LINC00189, LINC00229, LINC00235, LINC00239, LINC00240, LINC00242, LINC00244, LINC00261, LINC00265, LINC00273, LINC00303, LINC00304, LINC00309, LINC00313, LINC00324, LINC00327, LINC00336,
LINC00339, LINC00410, LINC00426, LINC00460, LINC00466, LINC00467, LINC00471, LINC00472, LINC00473, LINC00474, LINC00475, LINC00479, LINC00482, LINC00485, LINC00486, LINC00494, LINC00511, LINC00525, LINC00526, LINC00574, LINC00589, LINC00612, LINC00652, LINC00862, LINC01011,
LINC01194, LINC01465, LINC01546, LINC01547, LINC01549, LINC01551, LINC01553, LINC01555, LINC01558, LINC01559, LINC01588, LINC01599, LINC01600, LINC01621, LINC01816, LINC01963, LINC02210, LINC02389, LINC02693, LINC02694, LINC02716, LINC02817, LINC02870, LINC02872, LINC02875,
LINC02878, LINC02897, LINC02902, LINC02908, LINC02909, LINC02915, LINC03033, LINC03040, LINC03042, LINGO1, LINGO3, LINS1, LIPA, LIPC, LIPG, LIPH, LIPM, LIPT1, LIPT2, LITAF, LIX1, LIX1L, LKAAEAR1, LLGL1, LLGL2,
LLPH, LMAN1, LMAN1L, LMAN2, LMAN2L, LMBR1, LMBR1L, LMBRD1, LMBRD2, LMCD1, LMF2, LMLN, LMNA, LMNB1, LMNB2, LMNTD2, LMO1, LMO4, LMO7, LMOD1, LMOD2, LMOD3, LMTK2, LMTK3, LMX1B,
LNP1, LNPEP, LNPK, LNX1, LNX2, LOC100093631, LOC100126784, LOC100128164, LOC100128288, LOC100128361, LOC100128398, LOC100128531, LOC100128573, LOC100128682, LOC100129046, LOC100129361, LOC100129518, LOC100129917, LOC100129935, LOC100130093, LOC100130238, LOC100130264, LOC100130417, LOC100130451, LOC100130691,
LOC100130880, LOC100130950, LOC100130987, LOC100130992, LOC100131347, LOC100131496, LOC100131564, LOC100131655, LOC100131691, LOC100132111, LOC100132146, LOC100132215, LOC100132352, LOC100132356, LOC100132741, LOC100132891, LOC100133091, LOC100133315, LOC100133920, LOC100134368, LOC100134868, LOC100190986, LOC100192426, LOC100240735, LOC100268168,
LOC100270746, LOC100270804, LOC100271832, LOC100272216, LOC100272217, LOC100286922, LOC100287015, LOC100287036, LOC100287042, LOC100287944, LOC100288069, LOC100288181, LOC100288748, LOC100288778, LOC100288842, LOC100288846, LOC100288911, LOC100288974, LOC100289230, LOC100289361, LOC100289495, LOC100289511, LOC100289561, LOC100289650, LOC100294362,
LOC100379224, LOC100422737, LOC100499194, LOC100499484, LOC100499489, LOC100505478, LOC100505549, LOC100505622, LOC100505666, LOC100505715, LOC100505718, LOC100505782, LOC100505795, LOC100505841, LOC100506023, LOC100506083, LOC100506178, LOC100506207, LOC100506314, LOC100506368, LOC100506469, LOC100506474, LOC100506713, LOC100506746, LOC100506801,
LOC100506804, LOC100506844, LOC100506895, LOC100506990, LOC100507053, LOC100507156, LOC100507217, LOC100507250, LOC100507346, LOC100507351, LOC100507373, LOC100507462, LOC100507501, LOC100507557, LOC100507564, LOC100507577, LOC100507600, LOC100507634, LOC100630918, LOC100630923, LOC100652824, LOC113230, LOC115110, LOC143666, LOC145474,
LOC145783, LOC145837, LOC146513, LOC148413, LOC148709, LOC150776, LOC152225, LOC153684, LOC154449, LOC154761, LOC154872, LOC155060, LOC202181, LOC220729, LOC256880, LOC257396, LOC283194, LOC283335, LOC283710, LOC283731, LOC283922, LOC284023, LOC284080, LOC284632, LOC284648,
LOC284837, LOC284950, LOC285074, LOC285484, LOC285626, LOC285629, LOC286059, LOC286189, LOC286190, LOC286238, LOC286359, LOC286367, LOC339529, LOC339593, LOC339803, LOC339807, LOC339874, LOC344967, LOC374443, LOC375196, LOC388242, LOC388692, LOC389247, LOC389332, LOC389705,
LOC389765, LOC389906, LOC391322, LOC399715, LOC399815, LOC400548, LOC400927, LOC400958, LOC401052, LOC401463, LOC439994, LOC440028, LOC440117, LOC440173, LOC440434, LOC440461, LOC440600, LOC440700, LOC440896, LOC440910, LOC441242, LOC442132, LOC442497, LOC554206, LOC554223,
LOC606724, LOC613037, LOC613038, LOC63930, LOC641367, LOC642236, LOC642361, LOC642846, LOC642852, LOC643339, LOC643441, LOC643542, LOC643770, LOC643802, LOC644656, LOC644961, LOC645166, LOC645513, LOC646626, LOC646762, LOC646862, LOC646903, LOC646938, LOC646999, LOC647323,
LOC648691, LOC648987, LOC649133, LOC652276, LOC653486, LOC654342, LOC727710, LOC728175, LOC728323, LOC728554, LOC728613, LOC728730, LOC728739, LOC728743, LOC728752, LOC728819, LOC729506, LOC729603, LOC729609, LOC729966, LOC729970, LOC730101, LOC730102, LOC730668, LOC81691,
LOC90784, LOC91450, LOC93622, LOH12CR2, LONP1, LONP2, LONRF1, LONRF2, LONRF3, LOX, LOXL1, LOXL2, LOXL3, LOXL4, LPAR1, LPAR2, LPAR5, LPCAT1, LPCAT3, LPCAT4, LPGAT1, LPIN1, LPIN2, LPIN3, LPP,
LPP-AS2, LPXN, LRAT, LRATD1, LRATD2, LRBA, LRCH1, LRCH3, LRCH4, LRFN2, LRFN3, LRFN4, LRFN5, LRIF1, LRIG1, LRIG2, LRIG3, LRP1, LRP10, LRP11, LRP12, LRP1B, LRP2, LRP3, LRP4,
LRP5, LRP5L, LRP6, LRP8, LRPAP1, LRPPRC, LRR1, LRRC1, LRRC10B, LRRC14, LRRC14B, LRRC15, LRRC17, LRRC2, LRRC20, LRRC23, LRRC24, LRRC25, LRRC26, LRRC27, LRRC28, LRRC30, LRRC31, LRRC32, LRRC34,
LRRC36, LRRC37A3, LRRC3C, LRRC40, LRRC41, LRRC42, LRRC43, LRRC45, LRRC46, LRRC47, LRRC49, LRRC4B, LRRC56, LRRC57, LRRC58, LRRC59, LRRC61, LRRC71, LRRC73, LRRC75B, LRRC8A, LRRC8B, LRRC8C, LRRC8C-DT, LRRC8D,
LRRC8E, LRRCC1, LRRFIP1, LRRFIP2, LRRIQ1, LRRIQ3, LRRIQ4, LRRK1, LRRK2, LRRN1, LRRN2, LRRN3, LRRN4, LRRTM3, LRSAM1, LRTM2, LRTOMT, LRWD1, LSG1, LSM1, LSM10, LSM11, LSM12, LSM14A, LSM14B,
LSM3, LSM4, LSM5, LSM6, LSM7, LSMEM1, LSP1, LSR, LSS, LTA4H, LTAP1, LTB4R, LTB4R2, LTBP1, LTBP2, LTBP3, LTBP4, LTBR, LTK, LTN1, LTO1, LTV1, LUC7L, LUC7L2, LUC7L3,
LUM, LURAP1L, LUZP1, LUZP6, LVRN, LXN, LY6D, LY6E, LY6E-DT, LY6K, LY6S-AS1, LY75, LY75-CD302, LY86, LY9, LY96, LYAR, LYL1, LYN, LYNX1, LYPD1, LYPD3, LYPD6, LYPD6B, LYPLA1,
LYPLA2, LYPLAL1, LYRM1, LYRM2, LYRM4, LYRM7, LYRM9, LYSMD1, LYSMD2, LYSMD3, LYSMD4, LYST, LYZ, LZIC, LZTFL1, LZTR1, LZTS2, LZTS3, M1AP, M6PR, MAB21L1, MAB21L4, MACC1, MACF1, MACIR,
MACROD1, MACROD2, MACROD2-AS1, MACROH2A1, MACROH2A2, MAD1L1, MAD2L1, MAD2L1BP, MAD2L2, MADCAM1, MADD, MAEA, MAF, MAF1, MAFA, MAFB, MAFF, MAFG, MAFG-AS1, MAFK, MAGED1, MAGED2, MAGED4, MAGED4B, MAGEF1,
MAGEH1, MAGI1, MAGI2, MAGI2-AS3, MAGI3, MAGIX, MAGOH, MAGOHB, MAGT1, MAIP1, MAK, MAK16, MAL, MAL2, MALAT1, MALL, MALSU1, MALT1, MAMDC2, MAMDC4, MAML1, MAML2, MAML3, MAMLD1, MAMSTR,
MAN1A1, MAN1A2, MAN1B1, MAN1C1, MAN2A1, MAN2A2, MAN2B1, MAN2B2, MAN2C1, MANBA, MANBAL, MANEA, MANEAL, MANF, MANSC1, MAOA, MAP10, MAP1B, MAP1LC3B, MAP1LC3B2, MAP1LC3C, MAP1S, MAP2, MAP2K1, MAP2K2,
MAP2K3, MAP2K4, MAP2K5, MAP2K6, MAP2K7, MAP3K1, MAP3K10, MAP3K11, MAP3K12, MAP3K13, MAP3K14, MAP3K21, MAP3K3, MAP3K4, MAP3K5, MAP3K6, MAP3K7, MAP3K8, MAP3K9, MAP4, MAP4K1, MAP4K2, MAP4K3, MAP4K4, MAP4K5,
MAP6D1, MAP7, MAP7D1, MAP7D2, MAP9, MAPDA, MAPK1, MAPK10, MAPK11, MAPK12, MAPK13, MAPK14, MAPK15, MAPK1IP1L, MAPK3, MAPK6, MAPK7, MAPK8IP1, MAPK8IP2, MAPK8IP3, MAPK9, MAPKAP1, MAPKAPK3, MAPKAPK5, MAPKAPK5-AS1,
MAPKBP1, MAPRE1, MAPRE2, MAPRE3, MAPT, MARCHF1, MARCHF10, MARCHF11, MARCHF2, MARCHF3, MARCHF4, MARCHF5, MARCHF6, MARCHF7, MARCHF8, MARCHF9, MARCKS, MARCKSL1, MARF1, MARK2, MARK2P9, MARK3, MARS1, MARS2, MARVELD1,
MARVELD2, MARVELD3, MASP2, MAST1, MAST2, MAST3, MAST4, MASTL, MAT2A, MAT2B, MATCAP1, MATCAP2, MATN2, MATN4, MATR3, MAU2, MAVS, MAX, MAZ, MB, MB21D2, MBD1, MBD2, MBD3, MBD4,
MBD5, MBD6, MBIP, MBLAC1, MBLAC2, MBNL1, MBNL2, MBNL3, MBOAT1, MBOAT2, MBOAT7, MBP, MBTD1, MBTPS1, MBTPS2, MC1R, MC3R, MC4R, MC5R, MCAM, MCAT, MCC, MCCC1, MCCC2, MCEE,
MCF2L, MCF2L-AS1, MCF2L2, MCFD2, MCIDAS, MCL1, MCM10, MCM2, MCM3, MCM3AP, MCM3AP-AS1, MCM4, MCM5, MCM6, MCM7, MCM8, MCMBP, MCMDC2, MCOLN1, MCOLN3, MCPH1, MCRIP1, MCRIP2, MCRS1, MCTP1,
MCTS1, MCTS2, MCU, MCUB, MCUR1, MDC1, MDFI, MDFIC, MDGA1, MDH1, MDH1B, MDH2, MDK, MDM2, MDM4, MDN1, MDP1, ME1, ME2, ME3, MEA1, MEAF6, MECOM, MECR, MED1,
MED10, MED11, MED12, MED12L, MED13, MED13L, MED14, MED15, MED16, MED17, MED18, MED19, MED20, MED21, MED22, MED23, MED24, MED25, MED26, MED27, MED28, MED29, MED30, MED31, MED4,
MED6, MED7, MED8, MED9, MEF2A, MEF2B, MEF2C, MEF2D, MEG3, MEGF10, MEGF11, MEGF6, MEGF8, MEGF9, MEIG1, MEIOB, MEIOC, MEIS1, MEIS2, MELK, MELTF, MELTF-AS1, MEMO1, MEN1, MEOX1,
MEOX2, MEPCE, MEPE, MERTK, MESD, MESP1, MESP2, MEST, MESTIT1, MET, METAP1, METAP1D, METAP2, METRN, METRNL, METTL1, METTL13, METTL14, METTL15, METTL16, METTL17, METTL18, METTL21A, METTL21C, METTL22,
METTL23, METTL25, METTL26, METTL2A, METTL2B, METTL3, METTL4, METTL5, METTL6, METTL8, METTL9, MEX3A, MEX3B, MEX3C, MEX3D, MFAP1, MFAP2, MFAP3, MFAP3L, MFAP4, MFGE8, MFHAS1, MFN1, MFN2, MFNG,
MFSD1, MFSD11, MFSD12, MFSD2A, MFSD2B, MFSD6, MFSD6L, MFSD8, MGA, MGAT1, MGAT2, MGAT4B, MGAT5, MGAT5B, MGC12916, MGC16275, MGC2889, MGC45800, MGC72080, MGLL, MGME1, MGMT, MGP, MGRN1, MGST1,
MGST2, MGST3, MIA-RAB4B, MIA2, MIA3, MIAT, MIB1, MIB2, MICAL1, MICAL2, MICAL3, MICALL1, MICALL2, MICOS10, MICOS10-NBL1, MICOS13, MICU1, MICU2, MICU3, MID1IP1, MIDEAS, MIDN, MIEF1, MIEF2, MIEN1,
MIER1, MIER2, MIER3, MIF, MIF4GD, MIGA1, MIGA2, MIIP, MILR1, MIMS1, MINDY1, MINDY2, MINDY3, MINDY4, MINK1, MINPP1, MIOS, MIOX, MIPEP, MIPOL1, MIR100, MIR100HG, MIR106B, MIR10A, MIR1181,
MIR1184-1, MIR1184-2, MIR1184-3, MIR1204, MIR1207, MIR1208, MIR1225, MIR1227, MIR1229, MIR124-2, MIR124-3, MIR1244-1, MIR1245A, MIR1245B, MIR1249, MIR1250, MIR1252, MIR1253, MIR1258, MIR125A, MIR125B1, MIR125B2, MIR126, MIR1260B, MIR128-1,
MIR1281, MIR1282, MIR1284, MIR1286, MIR1288, MIR129-1, MIR129-2, MIR1292, MIR1293, MIR1307, MIR130A, MIR130B, MIR132, MIR1324, MIR135B, MIR137, MIR138-1, MIR139, MIR141, MIR142, MIR1469, MIR146B, MIR1470, MIR148A, MIR148B,
MIR149, MIR150, MIR152, MIR153-1, MIR1538, MIR1539, MIR155, MIR155HG, MIR17, MIR17HG, MIR181A1, MIR181A2HG, MIR181B1, MIR181B2, MIR181C, MIR181D, MIR183, MIR18A, MIR1908, MIR190A, MIR190B, MIR191, MIR1914, MIR1915, MIR1915HG,
MIR192, MIR193A, MIR193B, MIR194-2, MIR196B, MIR1973, MIR199A1, MIR199A2, MIR199B, MIR19A, MIR19B1, MIR200B, MIR200C, MIR202, MIR203A, MIR203B, MIR205, MIR206, MIR20A, MIR21, MIR210, MIR210HG, MIR2110, MIR2116, MIR2117,
MIR212, MIR218-2, MIR219A2, MIR219B, MIR22, MIR2276, MIR2277, MIR22HG, MIR23A, MIR23AHG, MIR23B, MIR23C, MIR24-1, MIR24-2, MIR25, MIR2682, MIR26A1, MIR26B, MIR27A, MIR27B, MIR2861, MIR296, MIR298, MIR29A, MIR301B,
MIR302A, MIR302B, MIR302C, MIR302D, MIR3074, MIR30A, MIR30C2, MIR3117, MIR3124, MIR3126, MIR3131, MIR3134, MIR3143, MIR3148, MIR3150A, MIR3150B, MIR3153, MIR3154, MIR3155A, MIR3155B, MIR3158-1, MIR3158-2, MIR3165, MIR3170, MIR3173,
MIR3175, MIR3177, MIR3178, MIR3179-1, MIR3179-2, MIR3179-3, MIR3180-1, MIR3180-2, MIR3180-3, MIR3180-4, MIR3180-5, MIR3184, MIR3185, MIR3187, MIR3188, MIR3189, MIR3190, MIR3191, MIR3193, MIR3198-2, MIR3199-1, MIR3199-2, MIR31HG, MIR3200, MIR3202-1,
MIR3202-2, MIR320A, MIR320B1, MIR320B2, MIR320C2, MIR324, MIR326, MIR330, MIR339, MIR33B, MIR345, MIR346, MIR34A, MIR3529, MIR3609, MIR3610, MIR3613, MIR3614, MIR3615, MIR3621, MIR3622A, MIR3622B, MIR3648-1, MIR3649, MIR3650,
MIR3651, MIR3652, MIR3654, MIR3655, MIR3656, MIR365A, MIR3660, MIR3661, MIR3663, MIR3664, MIR3665, MIR3666, MIR3668, MIR367, MIR3675, MIR3678, MIR3684, MIR3687-1, MIR3689A, MIR3689B, MIR3689C, MIR3689D1, MIR3689D2, MIR3689E, MIR3689F,
MIR374A, MIR375, MIR378D2, MIR3908, MIR3909, MIR3912, MIR3913-1, MIR3913-2, MIR3917, MIR3925, MIR3926-1, MIR3926-2, MIR3928, MIR3935, MIR3936, MIR3936HG, MIR3939, MIR3941, MIR3944, MIR3960, MIR3973, MIR3978, MIR423, MIR425, MIR4252,
MIR4258, MIR4261, MIR4269, MIR4273, MIR4276, MIR4278, MIR4279, MIR4280, MIR4281, MIR4282, MIR4284, MIR4285, MIR4289, MIR4308, MIR4322, MIR4323, MIR4325, MIR4420, MIR4426, MIR4429, MIR4434, MIR4435-1, MIR4435-2, MIR4437, MIR4439,
MIR4442, MIR4449, MIR4451, MIR4453, MIR4453HG, MIR4461, MIR4462, MIR4469, MIR4470, MIR4472-2, MIR4478, MIR4479, MIR4482, MIR4485, MIR4488, MIR4489, MIR4492, MIR4493, MIR4497, MIR449A, MIR449B, MIR449C, MIR4500HG, MIR4505, MIR450A2,
MIR4513, MIR4514, MIR4515, MIR4516, MIR4519, MIR4520-1, MIR4520-2, MIR4521, MIR4522, MIR4523, MIR4526, MIR4529, MIR4530, MIR4531, MIR4536-1, MIR4632, MIR4638, MIR4639, MIR4645, MIR4647, MIR4648, MIR4649, MIR4651, MIR4657, MIR4658,
MIR4659A, MIR4659B, MIR4663, MIR4664, MIR4665, MIR4666A, MIR4669, MIR4672, MIR4673, MIR4674, MIR4677, MIR4678, MIR4681, MIR4683, MIR4687, MIR4690, MIR4697, MIR4698, MIR4707, MIR4708, MIR4710, MIR4714, MIR4715, MIR4716, MIR4724,
MIR4726, MIR4727, MIR4729, MIR4733, MIR4734, MIR4736, MIR4737, MIR4738, MIR4739, MIR4740, MIR4741, MIR4749, MIR4750, MIR4754, MIR4756, MIR4757, MIR4761, MIR4763, MIR4764, MIR4767, MIR4774, MIR4776-1, MIR4776-2, MIR4780, MIR4781,
MIR4784, MIR4785, MIR4787, MIR4789, MIR4792, MIR4795, MIR4799, MIR4801, MIR4803, MIR483, MIR484, MIR486-1, MIR491, MIR497, MIR497HG, MIR5100, MIR542, MIR545, MIR548AD, MIR548F3, MIR548H2, MIR548H4, MIR549A, MIR554, MIR561,
MIR563, MIR564, MIR567, MIR569, MIR570, MIR578, MIR583, MIR589, MIR591, MIR600, MIR602, MIR605, MIR610, MIR611, MIR612, MIR614, MIR615, MIR620, MIR623, MIR627, MIR632, MIR635, MIR636, MIR638, MIR639,
MIR647, MIR658, MIR659, MIR661, MIR663A, MIR663B, MIR671, MIR7-2, MIR7-3, MIR7-3HG, MIR708, MIR718, MIR759, MIR760, MIR762, MIR766, MIR873, MIR885, MIR9-1, MIR9-2, MIR9-2HG, MIR92B, MIR93, MIR933, MIR935,
MIR941-1, MIR941-2, MIR941-3, MIR941-4, MIR942, MIR96, MIR99B, MIRLET7A2, MIRLET7A3, MIRLET7B, MIRLET7BHG, MIRLET7E, MIRLET7I, MIS12, MIS18A, MIS18BP1, MISO1, MISP, MITD1, MITF, MIX23, MIXL1, MKI67, MKKS, MKLN1,
MKNK1, MKNK2, MKRN1, MKRN2, MKRN3, MKS1, MKX, MLEC, MLF1, MLF2, MLH1, MLH3, MLKL, MLLT1, MLLT10, MLLT11, MLLT3, MLLT6, MLPH, MLST8, MLX, MLXIP, MLXIPL, MLYCD, MMAA,
MMAB, MMACHC, MMADHC, MMD, MMGT1, MMP10, MMP11, MMP12, MMP14, MMP15, MMP16, MMP17, MMP2, MMP23B, MMP24, MMP25, MMP28, MMRN2, MMS19, MMS22L, MMUT, MN1, MNAT1, MND1, MNS1,
MNT, MNX1, MOAP1, MOB1A, MOB1B, MOB2, MOB3A, MOB3B, MOB3C, MOB4, MOCOS, MOCS2, MOCS3, MOGAT1, MOGAT2, MOGAT3, MOGS, MOK, MON1A, MON1B, MON2, MORC2, MORC2-AS1, MORC3, MORC4,
MORF4L1, MORF4L2, MORN1, MORN2, MORN3, MORN4, MORN5, MOSPD1, MOSPD2, MOSPD3, MOV10, MOXD1, MPC1, MPC2, MPDU1, MPEG1, MPG, MPHOSPH10, MPHOSPH6, MPHOSPH8, MPI, MPLKIP, MPND, MPP2, MPP3,
MPP4, MPPE1, MPPED2, MPRIP, MPST, MPV17, MPV17L, MPV17L2, MPZL1, MPZL2, MPZL3, MRAP2, MRAS, MRC2, MRE11, MREG, MRFAP1, MRFAP1L1, MRGBP, MRGPRE, MRGPRF, MRGPRG, MRGPRG-AS1, MRGPRX1, MRI1,
MRM1, MRM2, MRNIP, MROH1, MROH6, MROH8, MRPL1, MRPL10, MRPL11, MRPL12, MRPL13, MRPL14, MRPL15, MRPL16, MRPL17, MRPL18, MRPL19, MRPL2, MRPL20, MRPL21, MRPL22, MRPL23, MRPL23-AS1, MRPL24, MRPL27,
MRPL28, MRPL3, MRPL30, MRPL32, MRPL33, MRPL34, MRPL35, MRPL36, MRPL37, MRPL38, MRPL39, MRPL4, MRPL40, MRPL41, MRPL42, MRPL43, MRPL44, MRPL45, MRPL45P2, MRPL46, MRPL47, MRPL48, MRPL49, MRPL50, MRPL51,
MRPL52, MRPL53, MRPL54, MRPL55, MRPL57, MRPL58, MRPL9, MRPS10, MRPS11, MRPS12, MRPS14, MRPS15, MRPS16, MRPS17, MRPS18A, MRPS18C, MRPS2, MRPS21, MRPS22, MRPS23, MRPS24, MRPS25, MRPS26, MRPS27, MRPS28,
MRPS30, MRPS31, MRPS33, MRPS34, MRPS35, MRPS5, MRPS6, MRPS7, MRPS9, MRRF, MRS2, MRTFA, MRTFB, MRTO4, MS4A1, MS4A10, MS4A15, MS4A7, MSANTD2, MSANTD3, MSANTD4, MSC, MSGN1, MSH2, MSH3
